Organism: Homo sapiens
Source: Enrichr library Rare Diseases AutoRIF ARCHS4 Predictions
Set type: genes associated with a disease
Resource: https://amp.pharm.mssm.edu/geneshot/

Genes (200):
APH1A, SLC39A7, TMEM127, BMP1, EMILIN1, ITGB1, MINK1, FCGRT, CYFIP1, PLEKHM2, LMNA, C1R, TTYH3, SLC4A2, MRC2, RRAS, GANAB, ALDH4A1, NAGLU, WDR1, ADGRA2, PTTG1IP, PPARD, ANXA5, SEC61A1,
SURF4, CAPNS1, FKBP10, MMP14, COL16A1, P4HB, CYP2C8, NFE2L1, FURIN, OSMR, MBL2, GNAI2, SUPT6H, ARHGEF11, CFB, SDF4, HTRA1, ITIH4, LOX, PLXNB2, KDELR2, STEAP3, UPF1, TMBIM1, MYO1C,
GRINA, TRAM2, TGOLN2, TMEM63B, ZYX, SLC22A1, C4BPA, DDR2, ATRN, APOA5, PAH, CERS2, MYO9B, SZRD1, FLII, FN1, MGAT1, C9, CHMP4B, LAMB2, GNS, ZDHHC5, LAMP1, PLG, SERPINH1,
COL6A1, SH3PXD2A, LRP1, RAB5C, PSAP, FGL1, PDGFRB, MVP, PNPLA6, IL13RA1, ABL1, EXT1, TDO2, CALR, CDC50A, TOM1, TPM4, NUCB1, FRMD6, PLEKHO2, IGF2R, MAN2B1, NDST1, H6PD, LAMC1,
CHPF2, ORM1, FBN1, TIMP2, AKT1, CTNNA1, FSTL1, EPHX1, FKBP9, CDC42BPB, VASN, CAPZB, SLC16A3, MGAT4B, CPB2, POFUT2, ORM2, CFH, COL5A1, ISY1-RAB43, F9, SLC39A14, LOXL2, PXDC1, CD81,
MAN1B1, LGALS1, NIBAN2, ANKRD52, TLN1, C8B, CLPTM1, HEXB, LASP1, RAB35, GRN, ANXA11, MYH9, NOMO1, AOX1, GPR107, TBC1D2B, C1S, LRRC59, ITIH1, APLP2, MAT1A, ACTN1, ITGB5, DAB2,
TSPAN4, ADAMTS2, SNX9, FAM20C, SNX33, CTSZ, TMEM214, RRBP1, MXRA8, ENG, ACP2, TNFRSF1A, COL6A2, MAPKAPK2, EHD2, TPD52L2, PACSIN2, SIRPA, PICALM, C4A, NOMO2, HEG1, MOGS, RNH1, CLIC4,
ADAM9, INPPL1, SERPING1, SLC12A4, GAA, MYOF, IGFBP4, C8A, TFE3, COPG1, PLOD1, HDLBP, GAS6, SQSTM1, EFEMP2, NID1, TAOK2, CRTAP, LRP10, RCN3, CTSA, TNS3, CHPF, SLC38A10, PARVA

Gene list: Aneurysmal bone cysts
